Organism: Caenorhabditis elegans
Source: WormEnrichr library GO Biological Process GeneRIF
Set type: genes linked to the term through PubMed papers that mention both

Genes (33):
- gsk-3 (Glycogen synthase kinase-3)
- ced-7 (ABC transporter ced-7;ABC transporter domain-containing protein)
- ced-12 (Cell death abnormality protein 12)
- tat-1 (Phospholipid-transporting ATPase tat-1)
- mtm-1 (Phosphatidylinositol-3,5-bisphosphate 3-phosphatase mtm-1)
- ced-5 (Dedicator of cytokinesis protein 1)
- sand-1 (Vacuolar fusion protein MON1 homolog)
- ced-1 (Cell death abnormality protein 1)
- lst-4 (PX domain-containing protein;Sorting nexin lst-4)
- pat-2 (Integrin alpha pat-2)
- piki-1 (Phosphatidylinositol 3-kinase piki-1)
- bec-1 (Beclin homolog)
- ced-4 (Cell death protein 4)
- apr-1 (Adenomatous polyposis coli protein;Adenomatous polyposis coli protein-related protein 1)
- cpl-1 (Cathepsin L-like)
- egl-1 (Programmed cell death activator egl-1)
- nrf-5 (Nose resistant to fluoxetine protein 5)
- unc-108 (Ras-related protein Rab-2)
- vps-18 (Vacuolar protein sorting-associated protein 18 homolog)
- srgp-1 (Rho-GAP domain-containing protein)
- cdc-42 (Cell division control protein 42 homolog)
- psr-1 (Bifunctional arginine demethylase and lysyl-hydroxylase psr-1;JmjC domain-containing protein)
- ced-3 (Cell death protein 3 subunit p17)
- pdr-1 (E3 ubiquitin-protein ligase parkin;RBR-type E3 ubiquitin transferase;Ubiquitin-like domain-containing protein)
- atg-18 (Autophagy-related protein 18)
- gop-1 (Protein CLEC16A homolog)
- ced-10 (Ras-related protein ced-10)
- mom-5 (Protein mom-5)
- arl-8 (ADP-ribosylation factor-like protein 8B)
- let-99 (Protein let-99)
- eff-1 (Protein kinase domain-containing protein)
- ced-9 (Apoptosis regulator ced-9)
- ttr-52 (Transthyretin-like protein 52)

Gene list: apoptotic cell clearance (GO:0043277)
